Set: abnormal pancreatic beta cell physiology
Species: Mus musculus (genes given as human orthologs)
Database: Harmonizome dataset MPO Gene-Phenotype Associations
Description: anomaly in the function of the cells that secrete insulin and are located towards the center of the islets of Langerhans in the pancreas (Mammalian Phenotype Ontology, MP_0003562)
Link: http://www.informatics.jax.org/searches/Phat.cgi?id=MP:0003562
Set type: phenotype
Association: gene-phenotype associations from phenotyping studies of knockout mice
Measurement: association by various assays depending on phenotype

Genes (131):
- ABCC8 (ATP binding cassette subfamily C member 8)
- ACE (angiotensin I converting enzyme)
- ADIPOQ (adiponectin, C1Q and collagen domain containing)
- ADRA1B (adrenoceptor alpha 1B)
- AKAP5 (A-kinase anchoring protein 5)
- ALX3 (ALX homeobox 3)
- ANXA7 (annexin A7)
- AQP7 (aquaporin 7)
- ATF4 (activating transcription factor 4)
- ATXN2 (ataxin 2)
- BAD (BCL2 associated agonist of cell death)
- BGLAP (bone gamma-carboxyglutamate protein)
- BMAL1 (basic helix-loop-helix ARNT like 1)
- CACNA1D (calcium voltage-gated channel subunit alpha1 D)
- CACNA1E (calcium voltage-gated channel subunit alpha1 E)
- CADM1 (cell adhesion molecule 1)
- CADPS2 (calcium dependent secretion activator 2)
- CARTPT (CART prepropeptide)
- CCDC80 (coiled-coil domain containing 80)
- CDKAL1 (CDKAL1 threonylcarbamoyladenosine tRNA methylthiotransferase)
- CEACAM1 (CEA cell adhesion molecule 1)
- CHGB (chromogranin B)
- CHRM3 (cholinergic receptor muscarinic 3)
- CISD2 (CDGSH iron sulfur domain 2)
- CLOCK (clock circadian regulator)
- COL5A3 (collagen type V alpha 3 chain)
- CYB5R4 (cytochrome b5 reductase 4)
- DACH1 (dachshund family transcription factor 1)
- DPP4 (dipeptidyl peptidase 4)
- E2F1 (E2F transcription factor 1)
- EIF2AK3 (eukaryotic translation initiation factor 2 alpha kinase 3)
- EIF2S1 (eukaryotic translation initiation factor 2 subunit alpha)
- ERO1B (endoplasmic reticulum oxidoreductase 1 beta)
- ESR2 (estrogen receptor 2)
- FAM3B (FAM3 metabolism regulating signaling molecule B)
- FEM1B (fem-1 homolog B)
- FFAR1 (free fatty acid receptor 1)
- FKBP1B (FKBP prolyl isomerase 1B)
- FOXA1 (forkhead box A1)
- GAL (galanin and GMAP prepropeptide)
- GAST (gastrin)
- GCK (glucokinase)
- GEM (GTP binding protein overexpressed in skeletal muscle)
- GHRL (ghrelin and obestatin prepropeptide)
- GJD2 (gap junction protein delta 2)
- GLIS3 (GLIS family zinc finger 3)
- GLUD1 (glutamate dehydrogenase 1)
- GNAO1 (G protein subunit alpha o1)
- GPD2 (glycerol-3-phosphate dehydrogenase 2)
- GPER1 (G protein-coupled estrogen receptor 1)
- GPR68 (G protein-coupled receptor 68)
- HADH (hydroxyacyl-CoA dehydrogenase)
- HHIP (hedgehog interacting protein)
- HIPK3 (homeodomain interacting protein kinase 3)
- HMGA1 (high mobility group AT-hook 1)
- HPRT1 (hypoxanthine phosphoribosyltransferase 1)
- IFNG (interferon gamma)
- IL6 (interleukin 6)
- INS (insulin)
- INSR (insulin receptor)
- IRS1 (insulin receptor substrate 1)
- IRS2 (insulin receptor substrate 2)
- KCNB1 (potassium voltage-gated channel subfamily B member 1)
- KCNJ11 (potassium inwardly rectifying channel subfamily J member 11)
- KL (klotho)
- KMT2B (lysine methyltransferase 2B)
- LEP (leptin)
- LEPR (leptin receptor)
- LPIN1 (lipin 1)
- LRP5 (LDL receptor related protein 5)
- MAFA (MAF bZIP transcription factor A)
- MAPK13 (mitogen-activated protein kinase 13)
- MAPK14 (mitogen-activated protein kinase 14)
- MAPK8 (mitogen-activated protein kinase 8)
- MIR184 (microRNA 184)
- MIR375 (microRNA 375)
- MNX1 (motor neuron and pancreas homeobox 1)
- MPG (N-methylpurine DNA glycosylase)
- MYD88 (MYD88 innate immune signal transduction adaptor)
- NAMPT (nicotinamide phosphoribosyltransferase)
- NKX2-2 (NK2 homeobox 2)
- NKX6-1 (NK6 homeobox 1)
- NNT (nicotinamide nucleotide transhydrogenase)
- OPRM1 (opioid receptor mu 1)
- PASK (PAS domain containing serine/threonine kinase)
- PBX1 (PBX homeobox 1)
- PCSK2 (proprotein convertase subtilisin/kexin type 2)
- PDE3B (phosphodiesterase 3B)
- PDX1 (pancreatic and duodenal homeobox 1)
- PFKM (phosphofructokinase, muscle)
- PGR (progesterone receptor)
- PIK3CB (phosphatidylinositol-4,5-bisphosphate 3-kinase catalytic subunit beta)
- PPM1D (protein phosphatase, Mg2+/Mn2+ dependent 1D)
- PRKAA2 (protein kinase AMP-activated catalytic subunit alpha 2)
- PRKCD (protein kinase C delta)
- PRLR (prolactin receptor)
- RAPGEF3 (Rap guanine nucleotide exchange factor 3)
- RAPGEF4 (Rap guanine nucleotide exchange factor 4)
- RARRES2 (retinoic acid receptor responder 2)
- RIMS2 (regulating synaptic membrane exocytosis 2)
- RIPPLY3 (ripply transcriptional repressor 3)
- RNF213 (ring finger protein 213)
- RPH3AL (rabphilin 3A like (without C2 domains))
- RPS6 (ribosomal protein S6)
- RPS6KB1 (ribosomal protein S6 kinase B1)
- SAMD4A (sterile alpha motif domain containing 4A)
- SEC61A1 (SEC61 translocon subunit alpha 1)
- SERTAD1 (SERTA domain containing 1)
- SGMS1 (sphingomyelin synthase 1)
- SIDT2 (SID1 transmembrane family member 2)
- SIRT1 (sirtuin 1)
- SLC2A4 (solute carrier family 2 member 4)
- SLC30A8 (solute carrier family 30 member 8)
- SLC8A1 (solute carrier family 8 member A1)
- SLC9B2 (solute carrier family 9 member B2)
- SNAP25 (synaptosome associated protein 25)
- SOX4 (SRY-box transcription factor 4)
- SPOP (speckle type BTB/POZ protein)
- SSTR5 (somatostatin receptor 5)
- STAT4 (signal transducer and activator of transcription 4)
- STXBP3 (syntaxin binding protein 3)
- SYTL1 (synaptotagmin like 1)
- SYTL4 (synaptotagmin like 4)
- TCIRG1 (T cell immune regulator 1, ATPase H+ transporting V0 subunit a3)
- THRA (thyroid hormone receptor alpha)
- TLR2 (toll like receptor 2)
- TLR3 (toll like receptor 3)
- TPCN2 (two pore segment channel 2)
- TRH (thyrotropin releasing hormone)
- UCN3 (urocortin 3)
- UNC13A (unc-13 homolog A)
